Organism: Homo sapiens
Source: Harmonizome dataset ENCODE Transcription Factor Targets (part 4 of 4)
Set type: transcription factor
Association: target gene-transcription factor associations by binding of transcription factor near transcription start site of gene
Measurement: transcription factor DNA-binding by ChIP-seq

Genes, continued:
MAST4, MASTL, MAT1A, MAT2A, MAT2B, MATCAP1, MATCAP2, MATK, MATN2, MATN3, MATN4, MATR3, MAU2, MAVS, MAX, MAZ, MB, MB21D2, MBD1, MBD2, MBD3, MBD4, MBD5, MBD6, MBIP,
MBL2, MBLAC1, MBLAC2, MBNL1, MBNL2, MBNL3, MBOAT1, MBOAT2, MBOAT7, MBP, MBTD1, MBTPS1, MBTPS2, MC1R, MC3R, MC5R, MCAM, MCAT, MCC, MCCC1, MCCC2, MCCD1, MCEE, MCEMP1, MCF2L,
MCF2L-AS1, MCF2L2, MCFD2, MCHR1, MCHR2, MCIDAS, MCL1, MCM10, MCM2, MCM3, MCM3AP, MCM3AP-AS1, MCM4, MCM5, MCM6, MCM7, MCM8, MCMBP, MCMDC2, MCOLN1, MCOLN2, MCOLN3, MCPH1, MCRIP1, MCRIP2,
MCRS1, MCTP1, MCTS1, MCTS2, MCU, MCUB, MCUR1, MDC1, MDFI, MDFIC, MDGA1, MDGA2, MDH1, MDH1B, MDH2, MDK, MDM2, MDM4, MDN1, MDP1, MDS2, ME1, ME2, ME3, MEA1,
MEAF6, MECOM, MECP2, MECR, MED1, MED10, MED11, MED12, MED12L, MED13, MED13L, MED14, MED15, MED16, MED17, MED18, MED19, MED20, MED21, MED22, MED23, MED24, MED25, MED26, MED27,
MED28, MED29, MED30, MED31, MED4, MED6, MED7, MED8, MED9, MEDAG, MEF2A, MEF2B, MEF2D, MEG3, MEGF10, MEGF11, MEGF6, MEGF8, MEGF9, MEI1, MEIG1, MEIOB, MEIOC, MEIS1, MEIS2,
MEIS3, MELK, MELTF, MELTF-AS1, MEMO1, MEN1, MEOX1, MEOX2, MEPCE, MEPE, MERTK, MESD, MESP1, MESP2, MEST, MESTIT1, MET, METAP1, METAP1D, METAP2, METRN, METRNL, METTL1, METTL13, METTL14,
METTL15, METTL16, METTL17, METTL18, METTL21A, METTL22, METTL23, METTL24, METTL25, METTL26, METTL2A, METTL2B, METTL3, METTL4, METTL5, METTL6, METTL8, METTL9, MEX3A, MEX3B, MEX3C, MEX3D, MFAP1, MFAP2, MFAP3,
MFAP3L, MFAP4, MFF, MFGE8, MFHAS1, MFN1, MFN2, MFNG, MFRP, MFSD1, MFSD11, MFSD12, MFSD2A, MFSD2B, MFSD6, MFSD8, MGA, MGAM, MGARP, MGAT1, MGAT2, MGAT3, MGAT4A, MGAT4B, MGAT5B,
MGC12916, MGC16275, MGC2889, MGC45800, MGC72080, MGLL, MGME1, MGMT, MGP, MGRN1, MGST1, MGST2, MGST3, MIA, MIA-RAB4B, MIA2, MIA3, MIAT, MIB1, MIB2, MICAL1, MICAL2, MICAL3, MICALL1, MICALL2,
MICOS10, MICOS10-NBL1, MICOS13, MICU1, MICU2, MICU3, MID1IP1, MID2, MIDEAS, MIDN, MIEF1, MIEF2, MIEN1, MIER1, MIER2, MIER3, MIF, MIF4GD, MIGA1, MIGA2, MIIP, MIMS1, MIMS2, MINAR1, MINDY1,
MINDY2, MINDY3, MINDY4, MINK1, MINPP1, MIOS, MIOX, MIP, MIPEP, MIPOL1, MIR1-1, MIR1-1HG, MIR1-2, MIR100, MIR100HG, MIR101-1, MIR101-2, MIR106A, MIR106B, MIR10A, MIR10B, MIR1180, MIR1181, MIR1182, MIR1185-1,
MIR1185-2, MIR1193, MIR1200, MIR1204, MIR1205, MIR1206, MIR1207, MIR1208, MIR1224, MIR1225, MIR1226, MIR1227, MIR1228, MIR1229, MIR1234, MIR1236, MIR1237, MIR1238, MIR124-1, MIR124-2, MIR124-3, MIR1247, MIR1249, MIR1250, MIR1253,
MIR1257, MIR1258, MIR125A, MIR125B1, MIR125B2, MIR126, MIR1260B, MIR1265, MIR127, MIR1272, MIR1276, MIR128-2, MIR1281, MIR1282, MIR1284, MIR1286, MIR1287, MIR129-1, MIR129-2, MIR1291, MIR1292, MIR1293, MIR1301, MIR1306, MIR1307,
MIR130A, MIR130B, MIR132, MIR1322, MIR1324, MIR133B, MIR134, MIR135A1, MIR135B, MIR137, MIR138-1, MIR138-2, MIR139, MIR140, MIR141, MIR142, MIR143, MIR144, MIR145, MIR1468, MIR1469, MIR146B, MIR1470, MIR148A, MIR148B,
MIR149, MIR150, MIR152, MIR153-1, MIR153-2, MIR1538, MIR1539, MIR154, MIR155HG, MIR17, MIR17HG, MIR181A2, MIR181A2HG, MIR181B2, MIR182, MIR1827, MIR183, MIR184, MIR187, MIR188, MIR18A, MIR18B, MIR1908, MIR191, MIR1910,
MIR1914, MIR1915, MIR1915HG, MIR192, MIR193A, MIR193B, MIR194-1, MIR194-2, MIR195, MIR196A1, MIR196A2, MIR196B, MIR197, MIR1976, MIR198, MIR199A1, MIR19A, MIR19B1, MIR19B2, MIR200A, MIR200B, MIR200C, MIR202, MIR203A, MIR203B,
MIR205, MIR205HG, MIR208A, MIR208B, MIR20A, MIR20B, MIR21, MIR210, MIR210HG, MIR211, MIR2110, MIR2114, MIR2116, MIR212, MIR215, MIR218-2, MIR219A2, MIR219B, MIR22, MIR223, MIR2276, MIR2277, MIR22HG, MIR2355, MIR2392,
MIR23A, MIR23AHG, MIR24-2, MIR25, MIR2682, MIR26A1, MIR26B, MIR27A, MIR2861, MIR29A, MIR29B2, MIR29C, MIR300, MIR301B, MIR302A, MIR302B, MIR302C, MIR302D, MIR3064, MIR30C1, MIR3115, MIR3124, MIR3125, MIR3127, MIR3128,
MIR3131, MIR3138, MIR3142, MIR3143, MIR3148, MIR3150A, MIR3150B, MIR3153, MIR3155A, MIR3155B, MIR3158-1, MIR3158-2, MIR3160-1, MIR3160-2, MIR3167, MIR3175, MIR3176, MIR3177, MIR3178, MIR3180-4, MIR3180-5, MIR3182, MIR3184, MIR3185, MIR3187,
MIR3188, MIR3189, MIR3190, MIR3191, MIR3193, MIR3194, MIR3196, MIR3197, MIR3198-2, MIR3199-1, MIR3199-2, MIR31HG, MIR32, MIR3200, MIR3202-1, MIR3202-2, MIR320A, MIR320C1, MIR320E, MIR323B, MIR324, MIR326, MIR328, MIR329-1, MIR329-2,
MIR330, MIR335, MIR337, MIR33A, MIR33B, MIR345, MIR346, MIR34A, MIR34B, MIR34C, MIR3529, MIR3605, MIR3610, MIR3613, MIR3614, MIR3615, MIR3616, MIR3618, MIR362, MIR3620, MIR3621, MIR3622A, MIR3622B, MIR3646, MIR3648-1,
MIR3649, MIR3650, MIR3651, MIR3652, MIR3653, MIR3654, MIR3655, MIR3656, MIR3658, MIR365A, MIR3661, MIR3663, MIR3664, MIR3665, MIR3667HG, MIR367, MIR3671, MIR3677, MIR3678, MIR3680-1, MIR3682, MIR3684, MIR3687-1, MIR3688-1, MIR3688-2,
MIR369, MIR3690, MIR3691, MIR3692, MIR375, MIR376A1, MIR376A2, MIR376B, MIR376C, MIR377, MIR378D1, MIR378D2, MIR378E, MIR378F, MIR379, MIR381, MIR382, MIR3907, MIR3908, MIR3909, MIR3912, MIR3913-1, MIR3913-2, MIR3917, MIR3918,
MIR3922, MIR3925, MIR3928, MIR3935, MIR3936, MIR3936HG, MIR3939, MIR3940, MIR3944, MIR3945, MIR3960, MIR3973, MIR3976, MIR409, MIR410, MIR412, MIR423, MIR424, MIR425, MIR4251, MIR4252, MIR4253, MIR4254, MIR4256, MIR4257,
MIR4258, MIR4263, MIR4270, MIR4273, MIR4274, MIR4276, MIR4277, MIR4279, MIR4281, MIR4284, MIR4285, MIR4287, MIR4289, MIR429, MIR4291, MIR4294, MIR4298, MIR4302, MIR4304, MIR4309, MIR431, MIR4310, MIR4311, MIR4313, MIR4316,
MIR4317, MIR4318, MIR4321, MIR4322, MIR4323, MIR4325, MIR4326, MIR433, MIR4426, MIR4427, MIR4429, MIR4432, MIR4434, MIR4437, MIR4441, MIR4442, MIR4443, MIR4449, MIR4453, MIR4453HG, MIR4456, MIR4458, MIR4460, MIR4461, MIR4466,
MIR4467, MIR4468, MIR4469, MIR4470, MIR4472-1, MIR4472-2, MIR4475, MIR4478, MIR4479, MIR4482, MIR4484, MIR4486, MIR4488, MIR4489, MIR4492, MIR4493, MIR4497, MIR4498, MIR4499, MIR449A, MIR449B, MIR449C, MIR4500HG, MIR4505, MIR4510,
MIR4511, MIR4513, MIR4514, MIR4515, MIR4519, MIR451A, MIR451B, MIR4520-1, MIR4520-2, MIR4521, MIR4522, MIR4523, MIR4526, MIR4529, MIR4530, MIR4531, MIR4532, MIR4534, MIR4536-1, MIR4540, MIR4632, MIR4633, MIR4634, MIR4636, MIR4637,
MIR4638, MIR4639, MIR4641, MIR4644, MIR4645, MIR4646, MIR4647, MIR4648, MIR4649, MIR4651, MIR4655, MIR4656, MIR4658, MIR4659A, MIR4659B, MIR4660, MIR4661, MIR4663, MIR4664, MIR4665, MIR4666A, MIR4667, MIR4669, MIR4670, MIR4671,
MIR4673, MIR4674, MIR4675, MIR4676, MIR4678, MIR4681, MIR4683, MIR4684, MIR4686, MIR4687, MIR4690, MIR4691, MIR4692, MIR4695, MIR4696, MIR4697, MIR4698, MIR4701, MIR4703, MIR4706, MIR4707, MIR4708, MIR4709, MIR4710, MIR4712,
MIR4715, MIR4716, MIR4717, MIR4720, MIR4721, MIR4722, MIR4724, MIR4726, MIR4727, MIR4728, MIR4729, MIR4730, MIR4732, MIR4733, MIR4734, MIR4736, MIR4737, MIR4738, MIR4740, MIR4741, MIR4743, MIR4745, MIR4746, MIR4747, MIR4750,
MIR4754, MIR4756, MIR4757, MIR4759, MIR4761, MIR4763, MIR4766, MIR4767, MIR4779, MIR4781, MIR4783, MIR4784, MIR4785, MIR4787, MIR4792, MIR4793, MIR4795, MIR4797, MIR4800, MIR4801, MIR4802, MIR483, MIR484, MIR485, MIR486-1,
MIR487A, MIR487B, MIR490, MIR492, MIR493, MIR494, MIR495, MIR496, MIR497, MIR497HG, MIR499A, MIR499B, MIR500A, MIR501, MIR503, MIR504, MIR5047, MIR505, MIR532, MIR539, MIR541, MIR543, MIR548AN, MIR548B, MIR548F4,
MIR548H2, MIR548H4, MIR548I4, MIR548J, MIR548T, MIR549A, MIR550A1, MIR554, MIR556, MIR557, MIR558, MIR563, MIR564, MIR569, MIR570, MIR573, MIR574, MIR575, MIR580, MIR583, MIR589, MIR591, MIR593, MIR595, MIR596,
MIR598, MIR600, MIR601, MIR608, MIR611, MIR612, MIR614, MIR615, MIR618, MIR621, MIR622, MIR623, MIR626, MIR629, MIR631, MIR632, MIR634, MIR635, MIR636, MIR638, MIR639, MIR641, MIR642B, MIR645, MIR646HG,
MIR647, MIR648, MIR654, MIR655, MIR656, MIR658, MIR659, MIR661, MIR662, MIR663A, MIR663B, MIR665, MIR668, MIR670, MIR675, MIR676, MIR7-2, MIR7-3, MIR7-3HG, MIR718, MIR759, MIR760, MIR762, MIR764, MIR770,
MIR802, MIR877, MIR889, MIR9-1, MIR9-1HG, MIR9-2, MIR9-3, MIR920, MIR92B, MIR93, MIR933, MIR935, MIR937, MIR939, MIR940, MIR942, MIR943, MIR96, MIR98, MIR99B, MIRLET7A3, MIRLET7B, MIRLET7BHG, MIRLET7D, MIRLET7E,
MIRLET7F2, MIRLET7I, MIS12, MIS18A, MIS18BP1, MISO1, MISP, MITD1, MITF, MIX23, MIXL1, MKI67, MKKS, MKLN1, MKNK1, MKNK2, MKRN1, MKRN2, MKRN3, MKRN7P, MKRN9P, MKS1, MKX, MLC1, MLEC,
MLF1, MLF2, MLH1, MLH3, MLKL, MLLT1, MLLT10, MLLT10P1, MLLT11, MLLT3, MLLT6, MLN, MLNR, MLPH, MLST8, MLX, MLXIP, MLXIPL, MLYCD, MMAA, MMAB, MMACHC, MMADHC, MMD, MMD2,
MME, MMEL1, MMGT1, MMP10, MMP11, MMP14, MMP15, MMP16, MMP17, MMP19, MMP2, MMP20, MMP23B, MMP24, MMP25, MMP28, MMP9, MMRN2, MMS19, MMS22L, MMUT, MN1, MNAT1, MND1, MNS1,
MNT, MNX1, MOAP1, MOB1A, MOB1B, MOB2, MOB3A, MOB3B, MOB3C, MOB4, MOCOS, MOCS1, MOCS2, MOCS3, MOGAT1, MOGAT2, MOGAT3, MOGS, MOK, MON1A, MON1B, MON2, MORC2, MORC2-AS1, MORC3,
MORC4, MORF4L1, MORF4L2, MORN1, MORN2, MORN3, MORN4, MORN5, MOS, MOSMO, MOSPD1, MOSPD2, MOSPD3, MOV10, MOXD1, MPC1, MPC2, MPDU1, MPG, MPHOSPH10, MPHOSPH6, MPHOSPH8, MPI, MPLKIP, MPND,
MPO, MPP1, MPP2, MPP3, MPPE1, MPPED1, MPPED2, MPRIP, MPST, MPV17, MPV17L, MPV17L2, MPZ, MPZL1, MPZL2, MPZL3, MR1, MRAP2, MRAS, MRC2, MRE11, MREG, MRFAP1, MRFAP1L1, MRGBP,
MRGPRD, MRGPRE, MRGPRF, MRGPRG, MRGPRG-AS1, MRGPRX1, MRI1, MRM1, MRM2, MRNIP, MROH6, MROH7, MROH7-TTC4, MROH8, MRPL1, MRPL10, MRPL11, MRPL12, MRPL13, MRPL14, MRPL15, MRPL16, MRPL17, MRPL18, MRPL19,
MRPL2, MRPL20, MRPL21, MRPL22, MRPL23, MRPL23-AS1, MRPL24, MRPL27, MRPL28, MRPL3, MRPL30, MRPL32, MRPL33, MRPL34, MRPL35, MRPL36, MRPL37, MRPL38, MRPL39, MRPL4, MRPL40, MRPL41, MRPL42, MRPL43, MRPL44,
MRPL45, MRPL45P2, MRPL46, MRPL47, MRPL48, MRPL49, MRPL50, MRPL51, MRPL52, MRPL53, MRPL54, MRPL55, MRPL57, MRPL58, MRPL9, MRPS10, MRPS11, MRPS12, MRPS14, MRPS15, MRPS16, MRPS17, MRPS18A, MRPS18C, MRPS2,
MRPS21, MRPS22, MRPS23, MRPS24, MRPS25, MRPS26, MRPS27, MRPS28, MRPS30, MRPS31, MRPS33, MRPS34, MRPS35, MRPS5, MRPS6, MRPS7, MRPS9, MRRF, MRS2, MRS2P2, MRTFA, MRTFB, MRTO4, MS4A13, MS4A15,
MS4A3, MS4A6A, MS4A7, MSANTD1, MSANTD2, MSANTD3, MSANTD4, MSC, MSH2, MSH3, MSH4, MSH6, MSI1, MSI2, MSL1, MSL2, MSL3, MSL3B, MSLN, MSMB, MSMO1, MSN, MSRA, MSRB1, MSRB2,
MSRB3, MSS51, MST1, MST1L, MST1P2, MST1R, MSTO1, MSTO2P, MSX1, MSX2, MSX2P1, MT1A, MT1B, MT1DP, MT1E, MT1F, MT1G, MT1H, MT1IP, MT1JP, MT1L, MT1M, MT1X, MT2A, MT3,
MTA1, MTA2, MTA3, MTAP, MTARC1, MTARC2, MTBP, MTCH1, MTCH2, MTCL1, MTCP1, MTDH, MTERF1, MTERF2, MTERF3, MTERF4, MTF1, MTF2, MTFMT, MTFP1, MTFR1, MTFR1L, MTFR2, MTG1, MTG2,
MTHFD1, MTHFD1L, MTHFD2, MTHFD2L, MTHFR, MTHFS, MTHFSD, MTIF2, MTIF3, MTM1, MTMR1, MTMR10, MTMR11, MTMR12, MTMR14, MTMR2, MTMR3, MTMR4, MTMR6, MTMR7, MTMR8, MTMR9, MTMR9LP, MTNAP1, MTNR1A,
MTNR1B, MTO1, MTOR, MTPAP, MTPN, MTR, MTRES1, MTRF1, MTRF1L, MTRFR, MTRNR2L1, MTRNR2L10, MTRNR2L3, MTRNR2L6, MTRR, MTSS1, MTSS2, MTTP, MTURN, MTUS1, MTUS2, MTVR2, MTX1, MTX2, MTX3,
MUC1, MUC12, MUC2, MUC20, MUC4, MUC5B, MUC6, MUCL1, MUCL3, MUL1, MUM1, MUS81, MUSTN1, MUTYH, MVB12A, MVB12B, MVD, MVK, MVP, MX1, MX2, MXD1, MXD3, MXD4, MXI1,
MXRA5, MXRA7, MXRA8, MYADM, MYB, MYBBP1A, MYBL1, MYBL2, MYBPC2, MYBPC3, MYBPHL, MYC, MYCBP, MYCBP2, MYCBPAP, MYCL, MYCN, MYCNOS, MYD88, MYDGF, MYEF2, MYEOV, MYF6, MYG1, MYH10,
MYH11, MYH14, MYH15, MYH16, MYH2, MYH3, MYH6, MYH7, MYH7B, MYH9, MYL11, MYL12A, MYL12B, MYL2, MYL4, MYL5, MYL6, MYL6B, MYL7, MYL9, MYLIP, MYLK, MYLK-AS1, MYLK2, MYLK3,
MYLK4, MYNN, MYO10, MYO15A, MYO15B, MYO18A, MYO18B, MYO19, MYO1A, MYO1B, MYO1C, MYO1D, MYO1E, MYO1F, MYO1G, MYO1H, MYO3A, MYO5A, MYO5B, MYO5C, MYO6, MYO7A, MYO7B, MYO9A, MYO9B,
MYOCD, MYOD1, MYOF, MYOG, MYOM1, MYOM3, MYORG, MYOZ1, MYOZ3, MYPOP, MYRF, MYRF-AS1, MYRIP, MYSM1, MYT1, MYT1L, MYZAP, MZB1, MZF1, MZT1, MZT2A, MZT2B, N4BP1, N4BP2, N4BP2L1,
N4BP2L2, N4BP3, NAA10, NAA11, NAA15, NAA16, NAA20, NAA25, NAA30, NAA35, NAA38, NAA40, NAA50, NAA60, NAA80, NAAA, NAALAD2, NAALADL1, NAALADL2, NAB1, NAB2, NABP1, NABP2, NACA, NACA4P,
NACAD, NACC1, NACC2, NADK, NADK2, NADSYN1, NAE1, NAF1, NAGA, NAGK, NAGLU, NAGPA, NAGS, NAIF1, NALCN, NALF1, NALF2, NAMPT, NANOG, NANOS1, NANOS2, NANOS3, NANP, NANS, NAP1L1,
NAP1L2, NAP1L3, NAP1L4, NAP1L5, NAP1L6P, NAPA, NAPB, NAPEPLD, NAPG, NAPRT, NAPSA, NARF, NARS1, NARS2, NASP, NAT10, NAT14, NAT16, NAT8, NAT8B, NAT9, NATD1, NAV1, NAV2, NAXD,
NAXE, NBAS, NBEA, NBEAL1, NBEAL2, NBL1, NBN, NBPF1, NBPF10, NBPF15, NBPF3, NBR1, NBR2, NCALD, NCAM1, NCAM2, NCAN, NCAPD2, NCAPD3, NCAPG, NCAPG2, NCAPH, NCAPH2, NCBP1, NCBP2,
NCBP3, NCCRP1, NCDN, NCEH1, NCF2, NCK1, NCK2, NCKAP1, NCKAP1L, NCKAP5L, NCKIPSD, NCLN, NCMAP, NCOA2, NCOA3, NCOA4, NCOA5, NCOA6, NCOA7, NCOR1, NCOR2, NCR1, NCR2, NCR3LG1, NCS1,
NCSTN, NDC1, NDC80, NDE1, NDEL1, NDFIP1, NDFIP2, NDN, NDNF, NDOR1, NDP, NDRG1, NDRG2, NDRG3, NDRG4, NDST1, NDST2, NDST3, NDUFA1, NDUFA10, NDUFA11, NDUFA12, NDUFA13, NDUFA2, NDUFA3,
NDUFA5, NDUFA6, NDUFA7, NDUFA8, NDUFA9, NDUFAB1, NDUFAF1, NDUFAF2, NDUFAF3, NDUFAF4, NDUFAF5, NDUFAF6, NDUFAF7, NDUFAF8, NDUFB1, NDUFB10, NDUFB11, NDUFB2, NDUFB3, NDUFB4, NDUFB5, NDUFB6, NDUFB7, NDUFB8, NDUFB9,
NDUFC1, NDUFC2, NDUFC2-KCTD14, NDUFS1, NDUFS2, NDUFS3, NDUFS4, NDUFS5, NDUFS6, NDUFS7, NDUFS8, NDUFV1, NDUFV2, NDUFV3, NEAT1, NEB, NEBL, NECAB1, NECAB2, NECAB3, NECAP1, NECAP2, NEDD1, NEDD4, NEDD4L,
NEDD8, NEDD8-MDP1, NEDD9, NEFH, NEFL, NEFM, NEGR1, NEIL1, NEIL2, NEIL3, NEK1, NEK10, NEK11, NEK2, NEK3, NEK4, NEK5, NEK6, NEK7, NEK8, NEK9, NELFA, NELFB, NELFCD, NELL1,
NEMF, NENF, NEO1, NES, NET1, NETO1, NETO2, NEU1, NEU3, NEU4, NEURL1, NEURL1B, NEURL2, NEURL3, NEURL4, NEUROD1, NEUROD2, NEUROD4, NEUROG1, NEUROG2, NEUROG3, NEXMIF, NEXN, NF1, NF2,
NFASC, NFAT5, NFATC1, NFATC2, NFATC2IP, NFATC3, NFATC4, NFE2, NFE2L1, NFE2L2, NFE2L3, NFIA, NFIB, NFIC, NFIL3, NFIX, NFKB1, NFKB2, NFKBIA, NFKBIB, NFKBID, NFKBIE, NFKBIL1, NFKBIZ, NFRKB,
NFS1, NFU1, NFX1, NFXL1, NFYA, NFYB, NFYC, NGB, NGDN, NGEF, NGF, NGFR, NGLY1, NGRN, NHEJ1, NHLH1, NHLRC1, NHLRC2, NHLRC3, NHLRC4, NHP2, NHS, NHSL1, NHSL1-AS1, NHSL2,
NHSL3, NIBAN1, NIBAN2, NIBAN3, NICN1, NICOL1, NID1, NID2, NIF3L1, NIFK, NIM1K, NIN, NINJ1, NINJ2, NINL, NIP7, NIPA1, NIPA2, NIPAL1, NIPAL2, NIPAL3, NIPAL4, NIPBL, NIPSNAP1, NIPSNAP2,
NIPSNAP3A, NIPSNAP3B, NISCH, NIT1, NIT2, NKAIN1, NKAIN2, NKAIN3, NKAIN4, NKAP, NKAPD1, NKAPP1, NKD1, NKD2, NKG7, NKIRAS1, NKIRAS2, NKPD1, NKRF, NKTR, NKX1-2, NKX2-1, NKX2-2, NKX2-3, NKX2-4,
NKX2-5, NKX2-6, NKX2-8, NKX3-1, NKX3-2, NKX6-1, NKX6-2, NKX6-3, NLE1, NLGN1, NLGN2, NLGN3, NLGN4X, NLGN4Y, NLK, NLN, NLRC3, NLRC4, NLRP1, NLRP12, NLRP14, NLRP6, NLRX1, NMB, NMBR,
NMD3, NME1, NME1-NME2, NME2, NME3, NME4, NME5, NME6, NME7, NME9, NMI, NMNAT1, NMNAT2, NMNAT3, NMRAL1, NMRAL2P, NMRK1, NMRK2, NMS, NMT1, NMT2, NMU, NMUR1, NNAT, NNMT,
NNT, NOA1, NOB1, NOC2L, NOC3L, NOC4L, NOCT, NOD1, NOD2, NODAL, NOG, NOL10, NOL11, NOL12, NOL3, NOL4, NOL4L, NOL6, NOL7, NOL8, NOL9, NOLC1, NOM1, NONO, NOP10,
NOP14, NOP14-AS1, NOP16, NOP2, NOP53, NOP56, NOP58, NOP9, NOPCHAP1, NOS1, NOS1AP, NOS2, NOSIP, NOTCH1, NOTCH2, NOTCH2NLA, NOTCH3, NOTO, NOTUM, NOVA1, NOVA2, NOX5, NOXA1, NOXO1, NOXRED1,
NPAS1, NPAS2, NPAS3, NPAS4, NPAT, NPB, NPBWR1, NPBWR2, NPC1, NPC1L1, NPC2, NPDC1, NPEPPS, NPFF, NPFFR1, NPHP1, NPHP3, NPHP3-ACAD11, NPHP3-AS1, NPHP4, NPHS1, NPHS2, NPL, NPLOC4, NPM1,
NPM2, NPM3, NPNT, NPPA, NPPA-AS1, NPPB, NPPC, NPR1, NPR2, NPR3, NPRL2, NPRL3, NPTN, NPTX1, NPTX2, NPTXR, NPW, NPY, NPY1R, NPY2R, NPY4R, NPY5R, NQO1, NQO2, NR0B1,
NR0B2, NR1D1, NR1D2, NR1H2, NR1H3, NR1H4, NR1I3, NR2C1, NR2C2, NR2C2AP, NR2E1, NR2F1, NR2F2, NR2F6, NR3C2, NR4A1, NR4A2, NR4A3, NR5A1, NR5A2, NR6A1, NRADDP, NRARP, NRAS, NRBF2,
NRBP1, NRBP2, NRCAM, NRDC, NRDE2, NREP, NRF1, NRG1, NRG2, NRG3, NRG4, NRGN, NRIP1, NRIP2, NRIP3, NRK, NRL, NRM, NRN1, NRN1L, NRP1, NRP2, NRROS, NRSN1, NRSN2,
NRTN, NRXN1, NRXN2, NSA2, NSD1, NSDHL, NSFL1C, NSG2, NSL1, NSMAF, NSMCE1, NSMCE2, NSMCE3, NSMCE4A, NSMF, NSRP1, NSUN2, NSUN3, NSUN4, NSUN5, NSUN6, NSUN7, NT5C, NT5C1A, NT5C2,
NT5C3A, NT5C3B, NT5DC1, NT5DC2, NT5DC3, NT5E, NT5M, NTAN1, NTF3, NTF4, NTHL1, NTMT1, NTMT2, NTN1, NTN3, NTN4, NTN5, NTNG1, NTNG2, NTPCR, NTRK1, NTRK2, NTRK3, NTSR1, NTSR2,
NUAK1, NUAK2, NUB1, NUBP1, NUBP2, NUBPL, NUCB1, NUCB2, NUCKS1, NUCLEOLIN, NUDC, NUDCD1, NUDCD2, NUDCD3, NUDT1, NUDT10, NUDT11, NUDT12, NUDT13, NUDT14, NUDT15, NUDT16, NUDT16L1, NUDT16L2P, NUDT17,
NUDT18, NUDT19, NUDT2, NUDT21, NUDT22, NUDT3, NUDT4, NUDT4B, NUDT5, NUDT6, NUDT7, NUDT8, NUDT9, NUF2, NUFIP1, NUFIP2, NUMA1, NUMB, NUMBL, NUP107, NUP133, NUP153, NUP155, NUP160, NUP188,
NUP205, NUP210, NUP210L, NUP210P1, NUP214, NUP35, NUP37, NUP42, NUP43, NUP50, NUP54, NUP58, NUP62, NUP62CL, NUP85, NUP88, NUP93, NUP98, NUPR1, NUS1, NUSAP1, NUTF2, NUTM1, NVL, NWD1,
NWD2, NXF1, NXF3, NXF5, NXN, NXNL1, NXNL2, NXPE3, NXPH1, NXPH2, NXPH3, NXPH4, NXT1, NXT2, NYAP1, NYAP2, NYNRIN, OAF, OARD1, OAS1, OAS2, OAS3, OASL, OAT, OAZ1,
OAZ2, OAZ3, OBP2B, OBSCN, OBSL1, OC90, OCA2, OCEL1, OCIAD1, OCIAD2, OCLN, OCM, OCRL, OCSTAMP, ODAD1, ODAD2, ODAD3, ODAM, ODAPH, ODC1, ODF2, ODF2L, ODF4, ODR4, OFD1,
OGA, OGDH, OGDHL, OGFOD1, OGFOD2, OGFOD3, OGFR, OGFRL1, OGG1, OGN, OGT, OIP5, OIP5-AS1, OIT3, OLA1, OLFM1, OLFM2, OLFM3, OLFML2A, OLFML2B, OLFML3, OLIG1, OLIG2, OLIG3, OLMALINC,
OMA1, OMD, OMP, ONECUT1, ONECUT2, ONECUT3, OOEP, OOSP2, OPA1, OPA3, OPCML, OPHN1, OPLAH, OPN1SW, OPN3, OPRD1, OPRK1, OPRL1, OPRM1, OPTC, OPTN, OR10A4, OR10A5, OR10G3, OR10J5,
OR10P1, OR10S1, OR10V2P, OR11H6, OR13J1, OR14A16, OR14C36, OR1B1, OR1E2, OR1I1, OR1J1, OR1J2, OR1K1, OR1M1, OR1N1, OR1Q1, OR2A12, OR2A14, OR2A2, OR2A25, OR2AT4, OR2B11, OR2C3, OR2F2, OR2L13,
OR2S2, OR2T1, OR2W1, OR2Z1, OR4D2, OR4D5, OR4K1, OR4K17, OR4K2, OR4K5, OR4N3P, OR4N5, OR51B4, OR51B5, OR51D1, OR51E1, OR51E2, OR51I1, OR51I2, OR51M1, OR51T1, OR52A1, OR52A5, OR52B6, OR52D1,
OR52E8, OR52H1, OR52I2, OR52K2, OR52N5, OR52R1, OR52W1, OR56A4, OR5AK4P, OR5C1, OR6B1, OR6F1, OR6P1, OR6S1, OR6V1, OR6W1P, OR8B4, OR8B8, OR8U1, OR8U8, OR9A2, OR9A4, ORAI1, ORAI2, ORAI3,
ORC1, ORC2, ORC3, ORC4, ORC5, ORC6, ORM1, ORM2, ORMDL1, ORMDL2, ORMDL3, OS9, OSBP, OSBP2, OSBPL10, OSBPL11, OSBPL1A, OSBPL2, OSBPL3, OSBPL5, OSBPL6, OSBPL7, OSBPL8, OSBPL9, OSCAR,
OSCP1, OSER1, OSGEP, OSGEPL1, OSGIN1, OSGIN2, OSM, OSMR, OSR1, OSR2, OST4, OSTC, OSTCP1, OSTF1, OSTM1, OTOA, OTOF, OTOGL, OTOP1, OTOP2, OTOP3, OTOS, OTP, OTUB1, OTUB2,
OTUD1, OTUD3, OTUD4, OTUD5, OTUD6A, OTUD6B, OTUD7B, OTULIN, OTULINL, OTX1, OVCA2, OVOL1, OVOL2, OXA1L, OXCT1, OXCT2, OXER1, OXGR1, OXLD1, OXNAD1, OXR1, OXSM, OXSR1, OXT, OXTR,
P2RX1, P2RX2, P2RX3, P2RX4, P2RX5, P2RX5-TAX1BP3, P2RX6, P2RX6P, P2RX7, P2RY1, P2RY11, P2RY12, P2RY14, P2RY2, P2RY4, P2RY6, P2RY8, P3H1, P3H2, P3H3, P3H4, P4HA1, P4HA2, P4HA3, P4HB,
P4HTM, PA2G4, PA2G4P4, PAAF1, PABIR1, PABIR2, PABIR3, PABPC1, PABPC1L, PABPC3, PABPC4, PABPC4L, PABPC5, PABPN1, PABPN1L, PACRG, PACRGL, PACS1, PACS2, PACSIN1, PACSIN2, PACSIN3, PADI2, PADI3, PADI4,
PAEP, PAF1, PAFAH1B1, PAFAH1B2, PAFAH1B3, PAFAH2, PAG1, PAGE1, PAGE4, PAGR1, PAH, PAICS, PAIP1, PAIP2, PAIP2B, PAK1, PAK1IP1, PAK2, PAK3, PAK4, PAK5, PAK6, PAK6-AS1, PALB2, PALD1,
PALM, PALM2AKAP2, PALM3, PALMD, PALS1, PALS2, PATJ, PAX6-AS1, PAXX, PCARE, PCLAF, PCOTH, PEAK3, PEX39, PGCKA1, PGGHG, PHAF1, PHETA1, PHETA2, PHF24, PIERCE1, PIMREG, PJVK, PLAAT1, PLAAT2,
PLAAT5, PLPPR1, PLPPR2, PLPPR3, PLPPR4, PLPPR5, POFUT3, POFUT4, POGLUT2, POGLUT3, POLR1G, POPDC1, POPDC1-AS1, POU2AF3, PPDPFL, PPP3CA-DT, PRDM10-DT, PRECSIT, PRMT2IP, PRORP, PRXL2A, PRXL2B, PRXL2C, PSMA3-AS1, PSME3IP1,
PUDP, PUM3, PVALEF, QNG1, QTGAL, QTMAN, RAB5IF, RACK1, RADX, RAMAC, RBIS, REDIC1, RELCH, RESF1, RETREG1, RETREG2, RETREG3, REX1BD, RFLNA, RHEX, RIDA, RIGI, RIMOC1, RIOX1, RIOX2,
RIPOR1, RIPOR2, RIPOR3, RLIG1, RMC1, RMP64, RNF32-DT, RPP38-DT, RRM2, RTL10, RTL6, RTL8A, RTL8B, RTL8C, RTRAF, RUBCN, RUBCNL, RUMY4, RUSF1, S1PR3, SACK1A, SACK1B, SACK1C, SACK1D, SACK1E,
SACK1F, SACK1G, SACK1H, SAMTOR, SANBR, SAXO5, SAXO6, SELENOH, SELENOI, SEPTIN4, SGF29, SHFL, SHISAL1, SHISAL2A, SHISAL2B, SHLD1, SHLD2, SHTN1, SINHCAF, SIRAL1, SIRAL2, SLC33A2, SLC49A3, SLC49A4, SLC60A1,
SLC60A2, SLC61A1, SLC67A2, SLC71A1, SLC71A2, SLC71A3P, SLC75A1, SLEAR, SLF1, SLF2, SLIRP-OT1, SLX9, SMIM26, SMIM29, SMIM45, SNHG28, SNHG29, SNHG32, SNORC, SNORD138, SNU13, SOFU1, SPACA9, SPACDR, SPATA31H1,
SPEN-AS1, SPINDOC, SPMAP1, SPMIP3, SPMIP4, SPMIP5, SPMIP6, SPOUT1, SPRING1, SRARP, STEEP1, STMP1, STN1, STUM, STYXL2, SVBP, TAFA2, TAFA3, TAFA4, TAFA5, TAMALIN, TASL, TASOR, TASOR2, TCIM,
TEDC1, TEDC2, TEKTIP1, TEKTL1, TENT5A, TENT5B, TENT5C, TENT5D, TEPSIN, TERB1, TERB2, TESMIN, TEX55, TEX56P, TIMCC, TIMM29, TLCD3A, TLCD3B, TLE5, TLNRD1, TMEM121B, TMEM131L, TMEM132E-DT, TMEM250, TMEM266,
TMEM267, TMEM268, TMEM272, TMEM273, TMEM277P, TMEM94, TMT1A, TMT1B, TNFRSF10A-DT, TOGARAM1, TOGARAM2, TOP6BL, TRAPPC14, TRIR, TRMO, TSLIG2, TSLIG3A, TSLIG3B, TSLIG3C, TSPOAP1, TWNK, UQCC4, UQCC6, USF3, UTP25,
UTP4, VCF1, VCF2, VEGFD, VIRMA, VMA22, VPS26C, VPS35L, VPS50, VSIR, VXN, WASHC2A, WASHC2C, WASHC3, WASHC4, WASHC5, WDCP, WDR97, WHRN, XTBD1, YJU2, YJU2B, YWHAH-AS1, ZBED11, ZBED8L,
ZFTA, ZFTRAF1, ZNF22-AS1, ZNF875

Gene list: HDAC2
histone deacetylase 2. This gene product belongs to the histone deacetylase family. Histone deacetylases act via the formation of large multiprotein complexes, and are responsible for the deacetylation of lysine residues at the N-terminal regions of core histones (H2A, H2B, H3 and H4). This protein forms transcriptional repressor complexes by associating with many different proteins, including YY1, a mammalian zinc-finger transcription factor. Thus, it plays an important role in transcriptional regulation, cell cycle progression and developmental events. Alternative splicing results in multiple transcript variants. [provided by RefSeq, Apr 2010] (NCBI Entrez Gene Database, 3066)
Link: http://www.ncbi.nlm.nih.gov/gene/3066
